Gene set: H3K4me1 thymus mm9
Species: Mus musculus
Database: Enrichr library ENCODE Histone Modifications 2015
Set type: genes marked by a histone modification in a cell type, from ChIP-seq
Resource: http://genome.ucsc.edu/ENCODE/downloads.html

Genes (2000):
Accs, Kcnc4, Serf1, Zbtb40, Fasl, Scarf1, Atrnl1, Sumf1, Cxadr, Hebp2, Txk, Apobr, Paf1, Zfp976, Rpl8, Stum, Elac2, Zbtb12, 4833439L19Rik, Dnai3, Gpr35, D930020B18Rik, Oxld1, Mus81, Grsf1,
Lrr1, TAZ, Ddit4, Ankrd13d, Zfp174, Mettl23, Hip1, D330023K18Rik, Wars1, Cdr2, Mir3968, Supv3l1, Ccl6, Parp3, Casp3, Cntn1, Arl16, Aadat, E030013I19Rik, Sirt6, Pip4p1, Zfp790, Sgcd, Zbtb45, Bbs7,
Ica1l, Tfcp2l1, AK129341, Derl3, Rab3a, Zfp81, D930032P07Rik, Dynlt2b, Igdcc3, Sh3bp5, Pdss2, Hdhd5, Igf2os, Slc25a46, Ntn1, Rpusd4, Dnajc11, Ildr2, Neurl1b, Tln1, Pald1, Slc46a3, Thra, Shc4, Baiap2l1,
St3gal1, Epha1, D830013O20Rik, Ring1, Gbgt1, Slc46a2, Eps8l2, Rgma, Nudt9, D630045J12Rik, Hemk1, Stard3, Them6, Ldaf1, Fgd6, Nme2, Vps52, Coa8, Hsf1, Capsl, Espnl, Ap3b1, Brf1, Snord38a, Alyref,
Mir320, Rpl13a, Ndrg4, Vps4b, Rab22a, Dnah7a, Boll, Bri3bp, Ddx43, Slc25a25, Ubr7, Tnfrsf14, Sh3bgr, Dusp3, Fxyd2, Pde9a, Uvssa, Hhipl1, Tent5a, Ssr2, Il22ra1, Rfc4, Fsip1, Tyw3, Trappc3,
Unc13b, Mettl25b, Stk33, Orc3, Sfrp4, Cobll1, Tma7, Thnsl1, Phldb2, Dpp9, Runx2, Zfp365, Herc1, 5730408K05Rik, Akip1, Msantd2, Ccdc51, Foxe1, Prrx2, Sec14l2, Pdcl, Sik3, Ppp1r36, Aacs, 1700034H15Rik,
Snrpg, Gm5577, Mrpl46, Trpv4, Uqcc2, Pm20d1, Zbed5-ps, Pop7, Bmper, St8sia5, Alkbh3, Creb3l1, Adat3, Esf1, Micu2, Abcb4, Dnaaf11, Ctnna1, Drc2, Sypl2, Pde1c, AI836003, Zfp318, Taok3, Atp7b,
Crppa, Tsc2, BC021891, 2900076A07Rik, Rbm8a, AU022754, Cep70, 4930525G20Rik, Col2a1, Helz, Tctn2, Rack1, P2ry13, St8sia6, Hapstr2, Agrn, Inpp5b, Mtf1, Trim3, Tpbgl, Mt2, Lypd1, Zmat3, Trim58, Mboat7,
9330117O12Rik, Cyp7b1, Enox1, Kif19a, Pbx2, Lin54, Mctp1, Cd55, Pitpnm1, Fbxo10, Perp, Fgl2, Pnkp, Hsp90b1, Rell2, Tex14, Amph, Ruvbl2, Tgoln2, Spata25, AV039307, Slfn3, Mapkapk3, Olfml2b, Cldn1,
Pld2, Sir2l1, Cisd1, 9130221H12Rik, H2-D1, Synj2, Nav1, Hmgn2, Ciz1, Clptm1l, Rb1, Pigu, Mrps14, Nudt4, Txn2, Igdcc4, Rrm2, Lin52, Hyal1, Trir, Zcchc12, Mir1907, Fbln1, Dhx58, Gps1,
Zfp518a, Naglu, Phactr2, Pde10a, Pld3, H2bc13, Slc30a3, Cdc42ep4, Kash5, Kcnab3, Fam135a, Gtpbp4, Ncf2, Polg, Sart1, Cnn2, Nrp2, Ctdspl, Wdr33, Lias, Wsb2, Tmem204, Bcl7a, Ifit1bl2, Cbll1,
4933421O10Rik, Zfp105, Adgrf1, Ptgr2, Cd46, Nxpe3, Mterf3, Zfp759, Plau, Lat2, Cd300a, 1810021B22Rik, Slc7a1, 1700084E18Rik, Sash1, Ndufs1, Cecr2, Mmgt2, Ifngr2, Abcb9, Sh3bgrl2, Runx1, Map4k2, Ptpn14, 1700065D16Rik,
Muc13, Ccne2, Kif1a, Rwdd1, Tmem126a, Ech1, Snx24, Shisa6, Plekha8, Arhgef7, Enpp5, Ttc9, Fau, Popdc2, Foxi3, Nutf2, Slk, Hopx, Cd99l2, Rmnd5b, Slc25a3, Zfp692, Tmc3, Trim36, Gtf2h1,
Cycs, P2rx6, Cct2, Gna12, Mul1, Mnd1, Dcaf10, Camk2n1, Cys1, Shroom1, Arl1, 5830428M24Rik, Rasl11b, Cd247, 1810044D09Rik, Tulp3, Dtd2, Atxn7l1, Dnajc2, Rwdd2a, Slbp, Il27ra, Sun3, Tpra1, Relb,
Aph1b, Cacna2d2, Gm9899, Rexo2, Cdc14b, Pet100, Amdhd2, Mei1, Bbs5, Lysmd1, Me1, Ttc19, Tmem177, Zfp516, Mast3, Nudt1, Efnb3, 2700046A07Rik, Vav1, Hmgn1, Maff, Zswim2, Kdm2b, Fsd1l, Frs3,
Sco1, Ndufaf5, Plekho1, Fcho1, Hcn2, Gpr160, F730035M05Rik, Galk1, Grin3b, Cyp46a1, Ankrd45, MARC2, Cdcp1, Kcnh2, Spint1, Caskin1, Ube2t, Rnf34, Batf, Zfp646, Vps33a, Zc2hc1a, Rassf3, Arid3a, Ptpn1,
Grik4, Gtse1, Endou, Ccdc88b, Htt, Gli1, Nsun7, 1700003D09Rik, Ppp1r3d, Ugdh, Bkgd, Syn2, Mir152, Nenf, Nr4a2, Prg2, Nbea, Nrsn1, Plekhg3, Trmt61a, Gprasp3, Trub2, Vat1l, Srbd1, Eif3k,
Etnk2, Eif3d, Flvcr2, Pam, 2310057M21Rik, Zfp664, Top1mt, Mrpl39, Fam131a, Ankrd34b, Zfp410, 1700003E16Rik, Ramp3, Crebl2, Zkscan4, Plin5, Hgs, Gtpbp1, Cyren, Sppl2b, Hrh1, Wwc1, Fam167a, Wnt10b, Cfap91,
Prdx4, Rnf227, Cemip2, Nacc2, Alg5, Bmp7, Tcirg1, Galnt2, Pphln1, Snora31, Sema6c, Ece1, Klhl28, Rad51d, Erfe, Nog, Ndufaf7, Eral1, Ifit1, Ggh, Tpcn1, Tlr3, Slc39a7, Sema4f, Esr2,
D330050G23Rik, Tcf7l1, Hfm1, Frmd3, Gfod1, L1cam, Mansc1, Zswim7, Gsta4, Stbd1, Ank, Fhl3, Emc1, Cask, Bag4, Smad7, Spef1l, Cdca3, Lhfpl5, Frmd5, Txndc5, Mc1r, Hsd17b2, Stxbp2, Snora17,
Tppp, Nhlrc1, Tnfrsf11a, Rpph1, Ndnf, Arl6ip4, Icmt, Arhgap30, 4933431E20Rik, Gab3, Frs2, Lgalsl, Hmg20b, Jmjd6, Map7d2, Bag5, Porcn, Ptprn2, Ptk7, Klra1, Tex9, Cope, Cd37, Ces1a, Sun2,
Gm19619, C1qtnf2, Clgn, Snhg10, Prrt2, Pcdhga4, Aqp9, Lhfpl3, Cyfip1, Arl3, Zswim3, Tigit, Plagl2, Snord110, Gm10790, Rpl30, Psmc2, Clns1a, Smpdl3b, Kif5a, 1110032F04Rik, Crabp2, Map2, Tram1l1, Eif4ebp1,
Tnfrsf1a, Nmt2, Atp12a, Myo1g, Mmadhc, Asap3, Sec24b, Pax3, Cables2, Sh3rf3, Eva1c, Unc50, Sh3yl1, Acp1, Atad5, Pkdcc, Gpalpp1, Ddx18, Dhodh, Stip1, Zfp938, Ccdc137, Cdt1, Ccser1, Krt18,
Bnc1, Adam2, Nsg1, Cx3cl1, Nr6a1, Zbtb46, Zfp995, Bnip3l, Spaca7b, Rbm34, Ror2, Radil, Dido1, Zdhhc15, Ap1m1, Slc4a11, Ubn1, Serpinb9, Chrm4, Srgap1, B4galnt3, Zdhhc7, Jmjd8, Scamp4, Tbc1d22a,
Dnajb11, Cbs, Trim11, Kcnk12, Tspan18, Inafm2, Ric8a, Plekhg5, Slc6a9, Prss50, Xrcc1, Nptxr, Rnf113a1, Rps6ka4, BC048403, Plp2, Kel, Slc35b2, Hr, Mir762, Cxcl11, Grap, Map4, Patl1, Sirt3,
Egfl6, Map3k20, Lamtor5, Scml2, Afdn, Manf, Grhl1, Khdrbs3, Or6f2, Mrps21, Baiap2, Vmac, Cenpl, Ipmk, Prkcd, Insr, Ninj1, 4933411E08Rik, Abcc9, Cfap161, Atg16l2, Marchf3, Ndufs5, A430088P11Rik, Nudt8,
Nrcam, 9530080O11Rik, Shf, Ormdl2, Cnih3, Oprl1, Gm10548, Hpse, Zfp597, Il4ra, Mlst8, Ifi47, Serpine2, Rfxap, Sh2b3, Ddx54, Pdk1, Mphosph10, B4galt4, Cblc, Trim32, Ska3, Vamp5, Ccdc40, Man1c1,
Slc25a15, Pias1, Hmgxb3, Gja3, Rnf126, Engase, Dll1, Ugt1a7c, Nup188, Bmp8b, Ube2m, 9430015G10Rik, Gemin6, Slc6a3, Insm1, Bhlhe40, Proser2, Serhl, Pdxk, Pcyt1a, Etv4, Syce2, Tmem151b, Zfp13, Rp1l1,
Mir1903, Srebf2, Nid2, Tmem163, Tjp2, Clasp2, Rab33a, Tex35, Snord42a, Dach2, Gprin1, Preb, 1700067G17Rik, Ndufa11, Eif5a2, Pcnx2, Dip2a, Spon2, Ppcdc, Gpsm1, Wbp1l, Pmaip1, Mapk15, Zfp202, Pimreg,
Mrpl16, Angptl7, Xylt1, Bloc1s5, Zfp618, Mir1983, Grb14, Smad6, Npy, Nckap5, Dolk, Spats1, Malt1, Nrxn1, Ghr, Asns, Togaram1, Ran, Tmem74b, Dnlz, Klhl36, Zyx, Actr3b, Mcm7, Kctd10,
Cgn, Zfp574, Lmo7, Triqk, Cc2d1b, Dnaaf5, Sf3b4, Ago3, Zfp862-ps, E130112N10Rik, Psmd4, Cox7a1, Agl, Btd, Kif20a, Slc67a2, Gm16576, Rgs12, Slc12a4, Ctdsp1, Tmem218, Fmnl1, Mdh2, Daxx, Frey1,
Zfp641, Lhx4, Hoxb9, Spin2c, Popdc1, Jkamp, Anks1, Klhl8, Anapc11, Pard3b, Plpp2, Rnf10, Rasl12, Ccne1, Tnfaip8, Snn, Evpl, Dlg4, Vasp, Tmco4, Itpr1, Nup210, Clcn2, Atp8b5, Meak7,
Pex11g, Dnmt3a, Reps2, Hoxa11, Cenatac, Itgb1bp1, Tspan33, Agbl2, Pclo, Snx31, Hps5, Sfxn5, Tefm, Rai1, Mlph, Rpa1, Il2ra, Cacnb4, Tmprss2, Sik1, Ap3d1, Nat9, AI429214, Grhpr, Dock7,
Ccnj, Elovl3, Sdhb, Hydin, Rundc1, Med12, Rpl35, Wnk2, Coch, Hibch, Tec, AI464131, Calhm6, AI118078, Adprm, Hacd4, Pgap1, Zer1, Slit2, C1qtnf12, Adm2, Tusc2, Ppa1, Ctbs, Gtpbp10,
Trp53i13, Tlcd3a, Slc9b2, Rcan2, Gnao1, Mycbpap, Nthl1, Fyn, Adgb, Taf5l, Emc8, Tnfsf9, Kcnh6, Slc41a1, A530088E08Rik, Gnb1l, Urod, Ophn1, AV051173, Mir5136, H2-T5, Tigd3, Nln, Carm1, Slc41a3,
Brsk2, Peds1, Cyp4v3, Atp10a, Hnrnpf, Tmod1, Tuba4a, Apba1, Tradd, AI467606, Kif9, Erbb2, Kdelr2, Lbhd2, Selenon, Hey2, 4921504E06Rik, Arfrp1, Chlsn, Stxbp5l, Smdt1, Apln, Ptpn7, Itga4, Rbm7,
Ttc8, Atg5, Clcn3, Kif2a, Ikzf5, Wdr25, Il18r1, Slc13a5, Hint1, Ppil1, Cryzl1, Otud7a, Gpr107, Mmab, Sit1, Cnr1, 1700016H13Rik, Cldn9, Jpt2, Mir3093, Tacr3, Pecr, 1110006O24Rik, Usp15, St6galnac3,
P2rx2, Lsr, Tex22, Ehmt2, Igtp, Ss18l1, Acacb, Ddb1, Eme2, Dennd3, Tjap1, Bin1, Ciroz, Mx1, Hck, Kif18b, Ccl8, Ttyh3, Lamb2, BC051628, G0s2, Tprkb, Bsnd, Mogat2, Bmpr1a,
Zfp449, Ptprv, Sh2d2a, Ecsit, P2ry1, Ina, Nectin4, Dio2, Zfp385a, Rbm43, Gp9, Mccc1os, Grina, Mpv17, 6330549D23Rik, Lrrc20, Ppp4c, Megf11, Oprd1, Zfp41, Creld2, Ripor1, Abhd2, Bckdha, Parp2,
Rhbg, Arhgef28, Atg3, Gm5617, Txnrd2, Ttll11, Fam13a, Praf2, Nckap5l, Shd, Smoc1, Irf2bpl, Skap1, Get4, Ikbkg, Sestd1, 2810429I04Rik, Glod4, Pacsin1, Adamts13, Blnk, Syt14, Zbtb9, Atad3aos, Atf7ip2,
Snta1, Acot12, Arhgef37, Mgat5b, Scd1, Larp6, Gpr20, Slfn2, Cilp2, Ogdhl, H2-L, Slc66a3, Exph5, Tmem120b, 1810055G02Rik, Thada, Rhbdl3, Ube3b, Polr3d, Nrk, Rybp, Dmrt2, Card6, Ifi27, Hmox1,
Gbp3, Lancl3, Aaas, Pgm3, Cby1, Gga1, Pygl, Foxp4, Azin2, Dpysl4, Fzd4, Med8, Selenbp1, Tubb2a, Trim46, Espl1, Tial1, Mir138-2, Hoxa7, Dusp8, Setd6, Syt7, Smox, Cpne5, Irx5,
Gsc, Kdf1, Atp13a2, Slc22a4, Zdhhc2, Prkra, Hspbap1, Mrpl57, Foxs1, Psmd5, Fam89a, Ppp5c, Cabp7, Myh10, Zfp865, Cipc, Armc9, Wipf1, Bicd1, Nfkbib, Per3, Gstm7, Sbno1, Slc36a1os, Tmem220,
Cebpa, BC030476, Otop2, Rbpms, Snord17, Efnb2, Ca8, Nucb2, Mrpl42, Fbxw4, Zfp820, Hdac4, Rab11b, Tyro3, Tc2n, Irak1bp1, Ebf3, Mapre3, Nat8f1, Pacs2, Dnttip1, Mertk, Gm20324, Tmem208, Cers4, Scn1b,
Six3, Scfd2, Stard13, Rad18, Zfp444, Dmac2, Troap, Timm10, Kdm4b, Kcnj2, Chst11, Yars1, Osbpl6, Asf1b, Sh3bp4, Dock1, Cplx2, Zfp800, Basp1, Asic3, Pigbos1, Alg2, Ndufa1, Il15, Six5,
Ccdc13, Ap5s1, Timp3, Mpv17l2, Sord, Fbln2, Rnf44, Tent5c, Itgb2, Crabp1, Mlf2, Bmp8a, Tbx21, Ppard, Zfp7, Arhgap32, Phpt1, Sct, Pcid2, Dapp1, Kbtbd12, Bicd2, Commd5, Sh3bp1, Oosp1,
Cfap44, Mblac2, Casd1, 2310002D06Rik, Plaat5, Aldh5a1, Mideas, Spsb3, Gprc5a, Pias4, Has3, Urm1, Ptcd3, Ttbk2, Oasl1, Zfp781a, Tanc2, Iqcc, Zcchc14, Mapkbp1, Rnls, Erc1, Ca13, Lrrc34, Khk,
Rassf2, Galnt12, Mir3960, Faap24, Ccdc3, Gm16894, Rfng, Tmem35b, Sec16a, Pik3cb, Gzmb, Eno2, Prkaa2, Mmp24, BC026590, Gbx1, Rrp15, Dram1, Ttc27, Klhl40, Lima1, Ccdc24, Rraga, Fam220a, Irs1,
Eps15l1, Micos13, Ttyh1, Itfg1, Glb1l, Atp5f1d, 6430548M08Rik, Wdr73, L3mbtl1, Mbtps1, Axl, Carhsp1, Mocos, Zbtb22, Maoa, Mapre2, Aspm, Fam217b, Ltn1, Hykk, Twsg1, Phka1, Mpc1, Kctd19, Rpl9,
Spag8, Pard3, LHFP, Eef1b2, Isl1, Arhgef17, Arsb, Trp53rkb, Marchf11, Kctd7, Ciao2b, Anks3, Nipal3, Crtap, Klhl5, Flt3l, Pigg, Ypel3, Kdm8, Ifnar1, Mrgprd, Sh3bp5l, Rab39a, Edn2, Fut1,
Rars2, AA987161, AI197445, Ltb, Hars2, Yju2, Mast2, Flii, Phldb1, Mrm3, Pard6a, Bloc1s3, Elovl1, Vegfa, Gm13003, Gm10190, Entrep3, Hoxd1, Bdp1, Clstn2, Bcl6b, Itgal, Homer2, C330013E15Rik, Chst10,
Atp5mc2, Jrk, Scnn1g, Clec2l, Chp2, Dnajb3, Mylk2, Cdh15, Alg6, Exoc8, Smcr8, Rad9a, Papln, Rab24, Plxnb1, Ar, AI413582, Ilf2, F730043M19Rik, Il20ra, Zrsr2, Sf3b2, Mir129-2, Smpd4, Arid3c,
H4c14, Klrg2, Pdxdc1, Phf19, Efna2, Tceal1, Aldh1l2, Tiam2, 4921536K21Rik, Fbxo47, Gtf2h3, Wbp1, Adam22, Nuak2, 1500012K07Rik, Cib2, Brsk1, Cish, Krtcap3, Gm5086, Snrnp25, Atp8a2, Slc26a6, Atrip, Irgm2,
Etv5, Acot7, Zfp239, Lsm7, Ildr1, Gm19466, Gsto1, Islr2, Hacl2, Cpsf3, Adamts20, Slc14a1, Kif21a, Chid1, Csf3r, Csnk1g2, Lrrc36, Letmd1, Zfp872, Btbd17, Fbrsl1, Cox4i1, Edil3, Rwdd2b, Zfp688,
Arhgef15, Kcnq5, Rnf207, Abat, Rara, Dnah7b, Me3, Ptpn13, Sdhaf1, Nelfe, Cysltr1, Eef1g, Cast, Gfod2, Begain, Antkmt, Chac2, Shox2, Sh2d4a, Bag3, Ctdsp2, Tgfbr3, Anapc15, Nicol1, Tep1,
Rtl5, Smim1, Ccdc74a, Ufsp2, Srsf10, Lnpk, Stk35os1, Klf5, Nup88, Ifitm7, Pdk4, Plcb3, Tcn2, Cldn23, Ifng, 2610528J11Rik, Chac1, Zfp369, Gnaz, Msh5, Fbxl9, Fhip1b, Nr3c1, Apmap, Cgref1,
Smim14, Diras1, Bmf, Kctd2, Gpn2, Gm16023, Mrps34, 2810408A11Rik, Prss43, Rassf7, Il31, Cthrc1, Ctns, Gsdmd, Atp1a1, Nags, Sapcd2, Fmo5, Pdgfrl, Gata4, Galnt16, Nrg2, Cstf3, Chst2, Ccdc149,
Clcn1, Actl6b, Ptpa, Slc35e1, Ralgds, Ehbp1l1, Farp2, Tbc1d15, Pkmyt1, H2bc14, 3110021A11Rik, Homer3, Map3k5, Rasa3, Ldlr, Myl12b, Elp1, Tmem45a, BC018473, Dhx40, Lsm2, Zfp867, Tars3, Zfp9, St7,
Lrrfip2, Mapk6, Pdf, Atp9a, 1700042O10Rik, 5930403L14Rik, Rbsn, Areg, Glt28d2, Zfp526, Gm9920, Rec8, Aasdh, Aplp2, Prm1, Hspa9, Ccdc32, Gm16386, Scarb1, Sowahc, B3galnt2, Klrb1c, Hebp1, Plxna2, Scamp1,
Dcbld1, Uba7, Dapk3, Sp2, Fbxo42, Vars2, 9030204H09Rik, Kcns2, Irf1, 1700017J07Rik, Tmem59l, Cybrd1, Tex2, Tpgs2, Nipsnap1, Foxb2, Crip2, Zfp108, Ankle2, Grpel1, Ncapg2, Nufip1, Ager, Vps53, Ctnnb1,
Xkr5, Gstp1, Ephx4, Scnm1, Acd, Elovl7, Nudt22, Efr3b, Mad1l1, Klhl22, Fzd6, Moxd1, Mir5107, Amer2, Chrnd, Klf11, Il2rb, Arnt2, Rgs1, Sphk2, Rbm19, Prelid1, Czib, Itga9, Tsen2,
Rab5c, Map9, Gpx4, Zkscan5, Efhc1, Enah, 1700012B09Rik, Gpcpd1, Sacs, Ccdc15, Zfp189, Oat, Aebp1, 2410124H12Rik, Ggact, Mtch2, Pgls, Tshr, Bid, Pgs1, Edf1, Mir1934, Gls2, Fbxo31, Taf4b,
Gm13293, Spdya, Zdhhc13, Pdcd1, Cyb5a, Psma7, Mob3a, C1qtnf3, Chn1, Tctn1, Mob2, Ehd2, Zfp592, Cgrrf1, Eno4, Ten1, Rasa4, Uhrf2, Fanca, Tap2, Ormdl3, Hhex, Cep57l1, Armcx4, Zfp1,
Rce1, Sorcs2, Crmp1, Nfu1, Mpg, Mras, Rundc3a, Ccn2, Galnt5, Wdr46, Stk40, Kcnj10, Abhd6, Smarce1, Fnbp1l, Ppfibp1, Spdl1, Coq8b, Ankrd37, Tmem117, Pcyox1l, Cpq, Abca2, Hypk, Taf15,
Szt2, Prkag3, Eed, Ift43, Ltbp1, Zfp612, Ccdc110, Cdkn1c, Oxr1, Gpc2, Fmnl2, Srxn1, Lat, Skp2, Ccdc138, Gnai1, Slc66a1, Plagl1, Fgf13, Usp32, Anxa3, Filip1, Xkr6, Tgif1, Prmt5,
Zkscan14, Tmem128, H1f6, Pdxp, Mapk8ip2, Rgs10, Tbx3, Lysmd4, Lrp12, Otop3, Dhrs9, Slc38a12, Sub1, Pigb, Tdp1, Bnip3, Mir124a-3, Dock11, Ttc13, Myo10, Echdc3, Pim3, Rnf166, Arhgap1, Vps33b,
Blcap, Cxcl12, Gm1720, Slc35b4, Erf, Zc3h3, Fam171b, Swi5, Cd2bp2, Scaf4, Tubb2b, Cltb, Gas2l3, Insyn1, Nova2, Prokr1, Nutf2-ps1, Trabd, Wfdc13, Pofut1, Eomes, Ndufa10, Snx15, Tlr5, Ehd3,
Tgm5, Bmi1, Mcemp1, Rgs7, Map7d1, Coa5, Ankrd9, Rpl10a, Dhx30, Rap1gds1, Ubald2, Kcna7, Rcsd1, Elovl4, Klhdc8a, Clstn3, Tmc8, Hsd17b8, Tgm2, Ddx55, Sarnp, Slc6a6, Pcgf3, Pde5a, Tekt1,
Iqcb1, Pglyrp2, Disp2, Xpo5, Manba, Abcc10, Carmil3, Tbx19, Rxrg, Mthfd1, Jup, Ppox, Ctps1, Tmem42, Tsen15, Kctd13, Etv3, Agbl4, Gucy1b1, Acadsb, Bub1b, Rps11, Jmjd7, Clock, Mrpl50,
Slc25a29, Tlr2, Slc27a3, Htra1, Prr12, Map2k3, Rpp30, Rac3, Ltc4s, Lpar3, Rnasel, Utp11, Ap2a2, Cd84, Zmynd19, Got1, Tll2, Rmi2, Hcn1, Clic4, Mcur1, Xpnpep1, Csrp1, Gm12191, Cebpz,
Surf4, Msrb1, Cd8b1, Gm11346, Dmrta1, Ramac, Klhl21, Rpa3, Hsp90aa1, Prkag2, Kcnn3, Gm15471, Mir686, Foxk2, Ciao2a, Pnma8b, Sergef, Irf2bp1, Rpl18a, Rin3, Smg9, Usp49, Shisa2, Tektip1, Mapk8ip1,
Ntn4, Zfp975, Srgap3, 4931419H13Rik, Kctd12b, Dock2, Wdr54, B4galnt1, Cfap410, Sox9, Mtus1, Arhgap29, F11r, Ncln, Marchf10, Fibcd1, Slx9, Nt5m, 2810408M09RIK, Btbd9, Acer2, Tubgcp6, Ston2, Slc25a16, Pir,
Vps37c, Lrrc14, D130043K22Rik, Dnajc7, Gm19689, LOC100503496, Nxph4, Supt7l, Ttbk1, Loxl2, Steap1, Pard6b, Nyap1, Raet1a, Dnaaf8, Nckap1, Stx18, Lamc3, Atad3a, Rbm42, Rims4, Slc25a35, Zfyve21, En1, Spon1,
E2f2, Pdpk1, Spag6, Slc2a4, Rnaseh2a, Ndrg1, Wdr6, Cemip, Rtf2, Surf6, Gmfg, Ergic1, Gab2, Peli3, Rassf6, Plaa, Noc3l, Tmem232, Greb1l, E2f1, Ebpl, Arg2, Cpxm1, Trpt1, Mx2,
Nadsyn1, Wdr62, Krt5, Ube2g2, Pdzk1ip1, Flot1, Spata7, Abcc8, Asah2, Lmln, Necab2, Pkd1l3, Acvr1, Mir190b, Gdpgp1, Ecel1, Nek4, Lrrc1, Tnfaip1, Fancm, Cdo1, Arap2, Mycn, Rimkla, Tacc3,
Cercam, Tnfsf13, Homer1, Kif3a, Lin9, Epb41l1, Camkk2, Lrrc73, 4921531C22Rik, Spred1, Vopp1, Cxcl10, Slc46a1, Dstyk, Ppp1r16a, Prkrip1, Acyp2, Prf1, Cbx7, Pramel12, Smyd3, Creb3, Vps29, Rab9b, Rab11fip4,
Gm19345, Bach1, Lrrc63, Hgsnat, Rgs14, 4930579G24Rik, Tcaim, Eif2b1, Jam2, Prkcsh, Zc3h12a, Serpine1, Mmp17, Dnm2, 4933430H16Rik, Smad2, Git1, Mir328, Haus5, Ninj2, Klhl25, Col8a2, Slc35d1, Hspg2, C1ql3,
Snx21, Dok4, Spa17, Yme1l1, Ptpn18, Top2a, Pik3c2a, Pigyl, 4930520O04Rik, Smyd4, Eipr1, Sytl2, Adcy7, Plxna4os1, Rps3a1, Mir1190, Cyb561d2, Ccdc39, Prkn, Sertad2, Gm9776, Gm9767, Entpd2, Crispld2, Ctxn2,
Abca5, Cxcr1, Suclg2, Pwp2, Tmem169, Rspo4, Hexim1, Tcaf2, Orai1, Carmil2, Gmppa, AA414768, Rad51ap1, Rpl36, Maco1, 1700001L05Rik, Dgcr6, Ncoa7, Fndc4, Edaradd, Wdr38, Zfp783, Eng, Dapk1, Tmcc1,
Arc, Sh3pxd2a, Scel, Hgf, Met, Nudt3, Mettl27, B230119M05Rik, Paqr7, Zfp958, Myl3, 4930515G16Rik, Cstad, Liph, Nt5c1a, Dixdc1, Akr7a5, Fosl1, Mettl26, Arl8a, Stk16, Tbc1d16, Cog7, Ankle1
